# embryonic cardiac outflow tract cardioblast

Organism: Drosophila melanogaster
Source: Alliance of Genome Resources curated wild-type expression

Cardioblast that is associated with the developing cardiac outflow muscles in the embryo and that contributes to the cardiac outflow tract (Zmojdzian et al., 2008).

Genes expressed here (1):
- Tg (Transglutaminase): (embryonic stage 15, RNA in situ) PMID:18627097; (embryonic stage 16, in situ reporter) PMID:18627097; 1 more

Identifier: FBbt:00011674
Synonyms: embryonic cardiac outflow region cardioblast; OFT-forming cardioblast
Parent terms: is a embryonic aortic cardioblast
